PMC4631973 F1
Homo sapiens, Enrichr library PFOCR Pathways 2023

Study: PMC4631973
Set type: genes read from a pathway figure of a published paper
Resource: https://pfocr.wikipathways.org/

Genes (9):
- DEPTOR (DEP domain containing MTOR interacting protein)
- IGF1 (insulin like growth factor 1)
- IRS1 (insulin receptor substrate 1)
- MLST8 (MTOR associated protein MLST8)
- MTOR (mechanistic target of rapamycin kinase)
- PTEN (phosphatase and tensin homolog)
- RHEB (Ras homolog, mTORC1 binding)
- TSC1 (TSC complex subunit 1)
- TSC2 (TSC complex subunit 2)
